# leukoencephalopathy with vanishing white matter 3

Organism: Rattus norvegicus
Source: Rat Genome Database disease ontology annotations
Evidence codes: ISO sequence orthology

A leukoencephalopathy with vanishing white matter that has material basis in homozygous or compound heterozygous mutation in the EIF2B3 gene on chromosome 1p34.

Genes annotated directly (1):
- Eif2b3 (eukaryotic translation initiation factor 2B subunit gamma): ISO from OMIM; ISO from ClinVar PMID:11835386

Identifier: DOID:0070372
Synonyms: EIF2B3-RELATED CONDITION; VWM3
Parent terms: is a leukoencephalopathy with vanishing white matter
